Cell type: Basal cell, Esophagus
Species: Homo sapiens
Database: CellMarker 2.0
Cell Ontology: CL:0000646
Papers: CD74 Epithelial Progenitor cell That Contribute to Homeostasis and Renewal Are Depleted in Eosinophilic Esophagitis +. Cellular and molecular gastroenterology and hepatology 2022 (PMID 35108658)
Tissue: Esophagus
Condition: normal

Marker genes (3):
- NT5E (5'-nucleotidase ecto): reported as CD73; experiment (PMID 35108658)
- SHOC2 (SHOC2 leucine rich repeat scaffold protein): reported as SOC2; experiment (PMID 35108658)
- ITGB4 (integrin subunit beta 4): reported as CD104; experiment (PMID 35108658)
